Organism: Homo sapiens
Source: DSigDB
Evidence: approved drug, ChEMBL activity

Targets (1):
- ADRB1 (adrenoceptor beta 1)

Compound: metoprolol
